Organism: Mus musculus
Source: Gene Ontology annotations
Aspect: molecular function
Evidence codes: IEA electronic annotation; ISO sequence orthology

Genes annotated directly (2):
- Ngfr (nerve growth factor receptor (TNFR superfamily, member 16)): enables, ISO
- Plcg1 (phospholipase C, gamma 1): enables, ISO

Genes annotated directly: enables, IEA; ISO (4):
- Pik3r1 (phosphoinositide-3-kinase regulatory subunit 1)
- Grb2 (growth factor receptor bound protein 2)
- Frs2 (fibroblast growth factor receptor substrate 2)
- Shc1 (src homology 2 domain-containing transforming protein C1)

GO term: neurotrophin TRKA receptor binding
Binding to a neurotrophin TRKA receptor.
Identifier: GO:0005168
Parent terms: is a neurotrophin TRK receptor binding
